EBF3 (EBF transcription factor 3)
Homo sapiens, ChEA3 tissue library, adipose

Content: genes co-expressed with the factor in samples of this tissue

Co-expressed genes (300):
LDB2, CASC3, MTUS1, RPGR, FGD5, PDE2A, THSD7B, FRA10AC1, CYYR1, N4BP2L1, BMX, KLHDC1, KIAA1217, PDE9A, AIF1L, ZNF662, MFSD6, PARP6, CAST, MBD2, FLI1, MYRIP, POU6F1, CCDC191, SLC6A2,
AFDN, RP11-793H13.10, MECOM, MARK1, KIF17, RBM17, TDRD10, A2M, TACC1, RHOA, ZNF833P, PRPF3, AKAP8, KLF8, TCF4, YPEL1, FMNL3, LOC102724594, CTPS2, NIPSNAP3B, DSC2, EEF2K, ANKRD29, CRACDL, WSCD1,
EFCAB14, CEP112, DNAAF11, SPTLC2, SPRY2, TENT2, TRPC3, FAM13C, BEND7, MIER1, PABIR2, ZNF25, MYCT1, POLI, PTPRN2, TMTC1, RGS6, NSMCE4A, CSDE1, ENPP4, C6orf141, TGFBR2, KAT2B, PTPRM, ZNF326,
MAGI1, CACHD1, FCHSD2, RAP1A, MYO5C, TEK, ARHGEF7, NUP107, PKP4, EPHX2, CIRBP, ZNF34, ADGRL4, EPAS1, NOSTRIN, REM1, ZNF700, NOVA1, SHE, EMCN, THRAP3, ROBO4, CADPS2, CD34, ZNF182,
DOCK9, GOLGA8K, ELMO1, DACH1, GKAP1, CALCOCO2, ZBTB14, RHOJ, FBXL5, TTLL10, SORBS1, SETD4, ADGRG1, USP48, PTK2, BST2, SEC62, CCDC158, RERE, ZNF823, JAM2, GLCCI1, MEOX2, SOX7, NUB1,
EIF4E3, ITM2A, SETD3, LAMA3, USP4, PTBP2, LRRC34, TRA2A, PPP1R36, RALB, MCC, SH3BGRL2, AGO4, ADGRF5, THOC1, SASH1, PLIN1, NPY5R, ABLIM1, HNRNPDL, F8, PPM1A, ARHGEF6, RBM26, MTM1,
PREX2, GARNL3, ERG, DMTF1, IFT54, KDR, AKAP7, LRRC8C, SUN1, PTPRB, CEP126, OVGP1, SRSF11, GIMAP8, MT-ND1, NTRK2, IKBKB, MAP7, ANGEL2, TRIM34, APOL3, ZIM2, NEK3, PECAM1, PHF7,
RNF180, GUCY1A1, GDF10, WWP1, MAT2B, LIMCH1, PPP1R3E, EPB41L2, ZNF224, CCDC85A, STARD8, HERC5, PPWD1, GIMAP4, CD2AP, ESR1, ABCA5, CAT, UCHL5, WBP4, CALM1, REV1, DPY19L2, TENT4A, HHEX,
ANXA11, PLCG1, HSPA12B, TNNT3, EBF1, CNTNAP3B, CPNE2, MYOM1, LYLDT1, PALMD, TNFRSF8, C1orf115, FCN3, EPX, SLC15A2, RUNDC3B, ECSCR, SPARCL1, ECM2, TM4SF18, DDHD2, S1PR1, GFRA3, KLHL3, LVRN,
ENTPD3, FLT1, ENPEP, RP11-1365D11.1, CD81, YWHAB, ZCWPW1, MTA3, AFAP1L2, PLEKHH2, KLF11, CASP10, ARNT, VWA2, CRBN, PER3, PARM1, TESC, ZNF704, DIPK2B, STAT5B, ZNF789, DCAF5, ABI3, GPR160,
SLC60A1, CARD8, PTGER3, ANAPC4, DHRS12, RBM11, DNM3, INPP5D, NDRG2, RGS22, OGA, GIMAP5, KL, LOXHD1, LRCH1, PTPN12, TMEM176B, NR1D2, DGKE, TMEM150C, RCOR3, KRT17P5, LPCAT2, LNX1, AC013461.1,
APBB2, RAPGEF5, EFCC1, KLHL5, FAM204A, RNPC3, EIF1, CEP68, SF3B2, SREK1, KCTD12, PTPN21, FRY, KRABD4, ELAPOR2, CFAP61, COBLL1, CLIC2, EBF2, CDH5, IRAG2, NRIP2, ATG14, AQP7, CYRIA
